MP_ABNORMAL_ASYMMETRIC_SYNAPSE_MORPHOLOGY
Mus musculus, MSigDB 2026.2.Mm, Mammalian Phenotype Ontology

any structural anomaly in a type of synapse occurring between an axon and a dendritic spine or dendritic shaft; asymmetric synapses, the most abundant synapse type in the central nervous system, involve axons that contain predominantly spherical vesicles and contain a thickened postsynaptic density

Exact source: MP:0020360

Members (33):
Psd2, Rps6ka3, Shank3, Gprasp2, Camk2a, Cntnap4, Kndc1, Nlgn2, Arhgef9, Ftsj1, Smc3, Taok1, Dlgap2, Lrfn2, Ppfia3, Nsf, Lrfn3, Hgsnat, Rps23rg1, Lnx1, Lhfpl4, Cttnbp2, Fmr1, Tmem59, Adgrb1,
Cdh2, Pak2, Nrn1, Nrxn3, Trmt10a, Arid1b, Vrk3, Slc1a4
